Relations of Homo sapiens ARL6IP4 in MSigDB transcription factor motif sets, through Pathway Commons

ARL6IP4 has its expression controlled by NFE2L1.